# detoxification of hydrogen peroxide

Organism: Rattus norvegicus
Source: Gene Ontology annotations
Aspect: biological process
Evidence codes: ISO sequence orthology; ISS sequence or structural similarity

Any process that reduces or removes the toxicity of hydrogen peroxide. These include transport of hydrogen peroxide away from sensitive areas and to compartments or complexes whose purpose is sequestration.

Genes annotated directly (1):
- Park7 (Parkinsonism associated deglycase): involved in, ISS; ISO

Further genes annotated to more specific terms (2):
Cat, Txn1

Identifier: GO:0061691
Parent terms: is a hydrogen peroxide metabolic process; is a detoxification of inorganic compound; part of response to hydrogen peroxide
Child terms with annotated genes: cellular detoxification of hydrogen peroxide (2)
